PD148096
Homo sapiens, Probes & Drugs

Targets (18):
- ALDH1A1 (aldehyde dehydrogenase 1 family member A1): biochemical pActivity 5.45
- BLM (BLM RecQ like helicase): biochemical pActivity 4.75
- CFTR (CF transmembrane conductance regulator): biochemical pActivity 4.5
- FBXO3 (F-box protein 3): biochemical pActivity 5.6
- FFP: biochemical pActivity 5.55
- G6PD (glucose-6-phosphate dehydrogenase): biochemical pActivity 4.91
- GALK1 (galactokinase 1): biochemical pActivity 4.47
- GOPC (golgi associated PDZ and coiled-coil motif containing): biochemical pActivity 4.5
- HKDC1 (hexokinase domain containing 1): biochemical pActivity 5.25
- KDM4E (lysine demethylase 4E): biochemical pActivity 5.45
- KMT2A (lysine methyltransferase 2A): biochemical pActivity 4.05
- L3MBTL1 (L3MBTL histone methyl-lysine binding protein 1): biochemical pActivity 5.0
- MAPT (microtubule associated protein tau): biochemical pActivity 5.55
- MCL1 (MCL1 apoptosis regulator, BCL2 family member): biochemical pActivity 4.87
- PHKA2 (phosphorylase kinase regulatory subunit alpha 2): biochemical pActivity 4.85
- POLB (DNA polymerase beta): biochemical pActivity 4.1
- RORC (RAR related orphan receptor C): biochemical pActivity 4.53
- TGR: biochemical pActivity 5.75
